Organism: Aspergillus nidulans FGSC A4
Source: Gene Ontology annotations
Aspect: molecular function
Evidence codes: IBA biological aspect of ancestor; IEA electronic annotation; ISA sequence alignment

Genes annotated directly (4):
- ANIA_00318 (plasma-membrane proton-efflux P-type ATPase): enables, IBA; IEA
- ANIA_04859 (H(+)-exporting P2-type ATPase pmaA): enables, IBA; IEA; ISA PMID:9680959
- ANIA_07603 (H(+)-transporting V0 sector ATPase subunit c''): enables, IEA
- ANIA_08219 (putative plasma membrane H(+)ATPase): enables, IEA

GO term: P-type proton-exporting transporter activity
Enables the transfer of protons from one side of a membrane to the other according to the reaction: ATP + H2O + H+(in) = ADP + phosphate + H+(out). These transporters use a phosphorylative mechanism, which have a phosphorylated intermediate state during the ion transport cycle.
Identifier: GO:0008553
Synonyms: hydrogen exporting ATPase activity, phosphorylative mechanism; proton-transporting ATPase activity
Parent terms: is a proton transmembrane transporter activity; is a P-type ion transporter activity; is a ATPase-coupled monoatomic cation transmembrane transporter activity
